Organism: Homo sapiens
Source: Harmonizome dataset HuGE Navigator Gene-Phenotype Associations
Set type: phenotype
Association: gene-phenotype associations by automated GWAS curation
Measurement: genetic association by text-mining

Genes (16):
ALAD, APOE, ARSA, CALB1, GSTM1, GSTP1, GSTT1, HPRT1, MGP, MT1A, MTHFR, NOS3, TRPV5, TRPV6, VDR, XRCC3

Set: Lead Poisoning
